ATPase activity, coupled (GO:0042623)
Saccharomyces cerevisiae, YeastEnrichr library GO Molecular Function 2018

Set type: genes annotated to a Gene Ontology molecular function

Genes (68):
- BRR2 (ATP-dependent RNA helicase BRR2)
- CHD1 (chromatin-remodeling ATPase CHD1)
- CHL1 (DNA helicase)
- DBP2 (DEAD-box ATP-dependent RNA helicase DBP2)
- DBP3 (RNA-dependent ATPase DBP3)
- DBP5 (ATP-dependent RNA helicase DBP5)
- DMC1 (recombinase DMC1)
- ECM10 (Hsp70 family ATPase ECM10)
- FUN30 (DNA-dependent ATPase FUN30)
- HAS1 (ATP-dependent RNA helicase HAS1)
- HCA4 (RNA-dependent ATPase HCA4)
- HSC82 (Hsp90 family chaperone HSC82)
- HSP104 (chaperone ATPase HSP104)
- HSP82 (Hsp90 family chaperone HSP82)
- KAR2 (Hsp70 family ATPase KAR2)
- KIP3 (tubulin-dependent ATPase KIP3)
- LHS1 (Hsp70 family chaperone LHS1)
- MCX1 (Mcx1p)
- MSH1 (mismatch repair ATPase MSH1)
- MSH2 (mismatch repair ATPase MSH2)
- MSH3 (mismatch repair protein MSH3)
- MSH4 (MutS family protein MSH4)
- MSH5 (MutS family protein MSH5)
- MSH6 (mismatch repair ATPase MSH6)
- PIM1 (ATP-dependent Lon protease PIM1)
- PRP16 (DEAH-box RNA helicase PRP16)
- PRP2 (DEAH-box RNA-dependent ATPase PRP2)
- PRP5 (DEAD-box RNA helicase PRP5)
- RAD16 (DNA repair protein RAD16)
- RAD26 (DNA-dependent ATPase RAD26)
- RAD5 (DNA helicase RAD5)
- RAD51 (recombinase RAD51)
- RAD54 (DNA-dependent ATPase RAD54)
- RAD55 (putative DNA-dependent ATPase RAD55)
- RAD57 (putative DNA-dependent ATPase RAD57)
- RAD7 (UV-damaged DNA-binding protein RAD7)
- RDH54 (DNA-dependent ATPase RDH54)
- ROK1 (RNA-dependent ATPase ROK1)
- RPT1 (proteasome regulatory particle base subunit RPT1)
- RPT2 (proteasome regulatory particle base subunit RPT2)
- RPT3 (proteasome regulatory particle base subunit RPT3)
- RPT4 (proteasome regulatory particle base subunit RPT4)
- RPT5 (proteasome regulatory particle base subunit RPT5)
- RPT6 (proteasome regulatory particle base subunit RPT6)
- RRP3 (RNA-dependent ATPase RRP3)
- RSC1 (RSC subunit protein RSC1)
- SAP1 (putative AAA family ATPase SAP1)
- SEC63 (protein-transporting protein SEC63)
- SEN1 (DNA/RNA helicase SEN1)
- SNF2 (SWI/SNF catalytic subunit SNF2)
- SSA1 (Hsp70 family ATPase SSA1)
- SSA2 (Hsp70 family chaperone SSA2)
- SSA3 (Hsp70 family ATPase SSA3)
- SSA4 (Hsp70 family chaperone SSA4)
- SSB1 (Hsp70 family ATPase SSB1)
- SSB2 (Hsp70 family ATPase SSB2)
- SSC1 (Hsp70 family ATPase SSC1)
- SSQ1 (Hsp70 family ATPase SSQ1)
- SSZ1 (ribosome-associated complex protein SSZ1)
- STH1 (RSC chromatin remodeling complex ATPase subunit STH1)
- TFB1 (TFIIH/NER complex subunit TFB1)
- TFB4 (TFIIH/NER complex subunit TFB4)
- TIF1 (translation initiation factor eIF4A)
- TIF2 (translation initiation factor eIF4A)
- ULS1 (translocase ULS1)
- VPS4 (AAA family ATPase VPS4)
- YME1 (i-AAA protease YME1)
- YTA6 (putative AAA family ATPase YTA6)
